Organism: Arabidopsis thaliana
Source: Gene Ontology annotations
Aspect: biological process
Evidence codes: IBA biological aspect of ancestor; IEA electronic annotation; IGI genetic interaction; IMP mutant phenotype

Genes annotated directly (11):
- ARI14 (IBR domain-containing protein): acts upstream of or within, IMP PMID:20478994
- AT1G29760 (Putative adipose-regulatory protein (Seipin)): acts upstream of or within, IGI with AT2G34380, AT5G16460 PMID:29203558
- AT2G34380 (Putative adipose-regulatory protein (Seipin)): acts upstream of or within, IGI with AT1G29760, AT5G16460 PMID:29203558
- AT5G16460 (Putative adipose-regulatory protein (Seipin)): acts upstream of or within, IGI with AT1G29760, AT2G34380 PMID:29203558
- EC1.1 (egg cell-secreted-like protein (DUF1278)): involved in, IMP PMID:23180860; IBA; IEA
- EC1.2 (Egg cell-secreted-like protein (DUF1278)): involved in, IMP PMID:23180860; IEA
- EC1.3 (Egg cell-secreted protein (DUF1278)): involved in, IMP PMID:23180860; IEA
- EC1.4 (Egg cell-secreted-like protein (DUF1278)): involved in, IMP PMID:23180860; IBA; IEA
- EC1.5 (Egg cell-secreted-like protein (DUF1278)): involved in, IMP PMID:23180860; IEA
- STK (K-box region and MADS-box transcription factor family protein): acts upstream of or within, IGI with TT16 PMID:22176531
- TT16 (K-box region and MADS-box transcription factor family protein): acts upstream of or within, IGI with STK PMID:22176531

Genes annotated directly: involved in, IBA (47):
- AT2G14378 (egg cell-secreted-like protein (DUF1278))
- AT2G22145 (ECA1 gametogenesis related family protein)
- AT2G22155 (ECA1 gametogenesis family protein)
- AT2G24205 (ECA1 gametogenesis related family protein)
- AT2G27315 (egg cell-secreted-like protein (DUF1278))
- AT3G03272 (prolamin-like protein (DUF1278))
- AT3G42565 (ECA1 gametogenesis related family protein)
- AT3G45245 (ECA1 gametogenesis related family protein)
- AT3G45248 (ECA1 gametogenesis related family protein)
- AT3G45252 (ECA1 gametogenesis related family protein)
- AT3G45275 (ECA1 gametogenesis related family protein)
- AT3G45285 (ECA1 gametogenesis related family protein)
- AT3G48675 (egg cell-secreted-like protein (DUF1278))
- AT4G35165 (egg cell-secreted-like protein (DUF1278))
- AT5G14995 (ECA1 gametogenesis related family protein)
- AT5G15000 (ECA1 gametogenesis family protein)
- AT5G17340 (Putative membrane lipoprotein)
- AT5G36310 (ECA1 gametogenesis related family protein)
- AT5G36320 (ECA1 gametogenesis related family protein)
- AT5G36330 (ECA1 gametogenesis related family protein)
- AT5G36340 (ECA1 gametogenesis related family protein)
- AT5G36370 (ECA1 gametogenesis related family protein)
- AT5G36480 (ECA1 gametogenesis related family protein)
- AT5G36490 (ECA1 gametogenesis related family protein)
- AT5G36500 (ECA1 gametogenesis related family protein)
- AT5G36520 (ECA1 gametogenesis related family protein)
- AT5G36540 (ECA1 gametogenesis related family protein)
- AT5G36550 (ECA1 gametogenesis related family protein)
- AT5G36657 (ECA1 gametogenesis related family protein)
- AT5G36658 (ECA1 gametogenesis related family protein)
- AT5G36659 (ECA1 gametogenesis related family protein)
- AT5G36661 (ECA1 gametogenesis related family protein)
- AT5G36662 (ECA1 gametogenesis related family protein)
- AT5G36738 (ECA1 gametogenesis related family protein)
- AT5G36739 (ECA1 gametogenesis related family protein)
- AT5G42895 (ECA1 gametogenesis related family protein)
- AT5G44495 (ECA1 gametogenesis related family protein)
- AT5G48210 (prolamin-like protein (DUF1278))
- AT5G51105 (ECA1 gametogenesis family protein (DUF1278))
- AT5G52965 (egg cell-secreted-like protein (DUF1278))
- AT5G53740 (uncharacterized protein)
- AT5G53742 (egg cell-secreted-like protein (DUF1278))
- AT5G53905 (prolamin-like protein)
- AT5G54062 (egg cell-secreted-like protein)
- AT5G60945 (ECA1 gametogenesis related family protein)
- AT5G60964 (ECA1 gametogenesis related family protein)
- CRP4 (ECA1 gametogenesis related family protein)

GO term: regulation of double fertilization forming a zygote and endosperm
Any process that modulates the rate, frequency or extent of double fertilization forming a zygote and endosperm. Double fertilization forming a zygote and endosperm is a type of fertilization where one of the two sperm nuclei from the pollen tube fuses with the egg nucleus to form a 2n zygote, and the other fuses with the two polar nuclei to form the 3n primary endosperm nucleus and then develops into the endosperm. The ploidy level of the 2n zygote and 3n primary endosperm nucleus is determined by the ploidy level of the parents involved. An example of this component is found in Arabidopsis thaliana.
Identifier: GO:0080155
Parent terms: is a regulation of fertilization
Regulates: regulates double fertilization forming a zygote and endosperm
